Gene list: SLC6A11
Species: Homo sapiens
Database: Harmonizome dataset Pathway Commons Protein-Protein Interactions
Description: solute carrier family 6 (neurotransmitter transporter), member 11. Gamma-aminobutyric acid (GABA) is a major inhibitory neurotransmitter. GABAergic neurotransmission is terminated by the uptake of GABA into the presynaptic terminal and the surrounding astroglial cells by sodium-dependent transporters, such as SLC6A11 (Borden et al., 1994 [PubMed 7874447]).[supplied by OMIM, Nov 2010] (NCBI Entrez Gene Database, 6538)
Link: http://www.ncbi.nlm.nih.gov/gene/6538
Set type: interacting protein
Association: protein-protein associations from low-throughput or high-throughput protein-protein interaction data
Measurement: association by data aggregation

Genes (13):
ACTN2 AKAP9 CAMK2A CAMK2B CAMK2D CAMK2G DLG4 GRIN1 GRIN2A GRIN2B GRIN2C GRIN2D NEFL
